Gene list: Cardiac diverticulum
Species: Homo sapiens
Database: Enrichr library Rare Diseases AutoRIF ARCHS4 Predictions
Set type: genes associated with a disease
Resource: https://amp.pharm.mssm.edu/geneshot/

Genes (200):
A2M, ABCD1, ACAA1, ACIN1, ACOX2, ACSL1, ACSM5, ADH1A, ADH6, AFM, AGT, AGXT, AHSG, ALB, ALDH4A1, AMBP, AMDHD1, AMDHD2, ANG, AP5B1, APH1A, APOA5, APOC1, APOC2, APOC4-APOC2,
APOH, ARAP1, ARG1, ARHGEF11, ASGR1, ASGR2, ASL, ATRN, BCL3, C1RL, C2, C3, C3P1, C4A, C4BPA, C5, C6, C8A, C8B, C9, CEBPB, CERS2, CFB, CFHR5, CFI,
CHMP4B, CHST15, CLCN7, CPB2, CTDSP1, CTSZ, CYP27A1, CYP2C8, CYP2C9, CYP2E1, DNM2, DPYS, EHBP1L1, EPHX1, F11, F2, F5, F7, F9, FCGRT, FGA, FGB, FGG, FGL1, FTCD,
FURIN, GAA, GAK, GJB1, GLUD1, GLYCTK, GNAI2, GRINA, GRN, HCK, HGD, HGFAC, HNMT, HPD, HPN, HPR, HPX, HSD17B6, IGF2R, IL13RA1, INHBC, ISY1-RAB43, ITIH1, ITIH2, ITIH3,
ITIH4, KHNYN, KIAA2013, LAMP1, LASP1, LRG1, MAN2B1, MAP3K11, MAPKAPK2, MAT1A, MBL2, MGAT1, MOGS, MST1, MST1P2, MTND4P20, MYO9B, NADK, NAGLU, NINJ1, NOP9, NPL, NR1I2, NUCB1, OGFR,
ORM1, ORM2, P4HB, PACSIN2, PAH, PBX2, PC, PCK2, PCYT2, PLEKHO2, PLG, PLXND1, PNPLA6, POR, PPP6R2, PROC, PRODH2, PSAP, RAB35, RAB5C, RP5-966M1.6, RRBP1, RXRA, SAA4, SBNO2,
SDF4, SELENOP, SEMA4G, SEPHS2, SEPTIN9, SERPINA1, SERPINA11, SERPINA5, SERPINA7, SERPINC1, SERPIND1, SERPINF2, SH3BP1, SIGLEC9, SIRPA, SLC15A3, SLC16A3, SLC22A1, SLC25A47, SLC2A2, SLC38A10, SLC38A3, SLC39A14, SLC39A7, SLCO1B1,
SMG5, SNTB1, SPI1, STK40, TAOK2, TBC1D2B, TCIRG1, TFE3, TGOLN2, TLN1, TM9SF4, TMBIM1, TMEM127, TNFRSF1A, TOM1, TRIM25, UGT2B10, UGT2B7, UNC93B1, UPF1, UROC1, VASP, VTN, WDR81, ZDHHC5
